# GOBP_CELLULAR_RESPONSE_TO_MINERALOCORTICOID_STIMULUS

Organism: Mus musculus
Source: MSigDB 2026.2.Mm, GO biological process

cellular response to mineralocorticoid stimulus

Members (10):
- Edn1 (endothelin 1)
- Foxo3 (forkhead box O3)
- Gper1 (G protein-coupled estrogen receptor 1)
- Hcn2 (hyperpolarization-activated, cyclic nucleotide-gated K+ 2)
- Npas4 (neuronal PAS domain protein 4)
- Nr3c2 (nuclear receptor subfamily 3, group C, member 2)
- Scnn1a (sodium channel, nonvoltage-gated 1 alpha)
- Scnn1b (sodium channel, nonvoltage-gated 1 beta)
- Scnn1g (sodium channel, nonvoltage-gated 1 gamma)
- Sgk1 (serum/glucocorticoid regulated kinase 1)

Exact source: GO:0071389
